Organism: Homo sapiens
Source: Alliance of Genome Resources disease annotations
Evidence codes: IEA electronic annotation

Associated genes (1):
- ELANE (elastase, neutrophil expressed): marker via orthology, IEA based on Elane (Rno)

Disease: suppurative periapical periodontitis
Acute or chronic inflammation of tissues surrounding the apical portion of a tooth, associated with the collection of pus, resulting from infection following pulp infection through a carious lesion or as a result of an injury causing pulp necrosis. (Dorland, 27th ed)
Identifier: DOID:2562
Synonyms: apical abscess; apical alveolar abscess; apical alveolar abscesses; Apical Dentoalveolar Abscess; Apical Dentoalveolar Abscesses; Dentoalveolar abscess
Parent terms: is a periapical periodontitis; is a Abscess
